# MP_ABNORMAL_JOINT_MORPHOLOGY

Organism: Mus musculus
Source: MSigDB 2026.2.Mm, Mammalian Phenotype Ontology

any structural anomaly of the moveable articulation point of two or more bones

Members (406):
1700067K01Rik, 4933434E20Rik, Abca4, Acan, Acvr1, Adamts3, Aff3, Aldh1a2, Alkbh1, Amer1, Ank, Ankrd11, Ano6, Antxr1, Anxa1, Arid5b, Arl6, Arpc1b, Arsb, Asah1, Ash1l, Asxl1, Atf4, Atp11a, Atr,
Axin1, Axin2, B9d2, Bmal1, Bmp4, Bmp5, Bmp7, Bmper, Bmpr1b, Bmpr2, Bnc2, Bpnt2, Bptf, Brd2, C1rl, Cacna1s, Capza2, Casp3, Cav1, Cbx5, Ccn3, Cdx1, Cert1, Chd7, Chkb,
Chrd, Chtop, Chuk, Cilk1, Cir1, Clec3b, Cnpy2, Cog6, Col11a1, Col11a2, Col1a1, Col1a2, Col2a1, Col4a2, Col9a1, Col9a2, Comp, Cpap, Crebbp, Crim1, Csgalnact1, Csrnp1, Ctsk, Cyp27b1, Deaf1,
Dhrs3, Dlk1, Dll3, Dlx2, Dlx5, Dlx6, Dmp1, Dmrt2, Dnase1l2, Dnm3os, Dnmt3b, Dppa4, Dscc1, Dsg3, Duoxa2, Dym, Dyrk2, E330023G01Rik, Edil3, Ednra, Efnb1, Ehmt1, Emx2, En1, Enpp1,
Errfi1, Etl4, Evc, Eya1, Fancc, Fas, Fbln1, Fbn2, Fbrsl1, Fgf18, Fgf20, Fgf3, Fgf9, Fgfr1, Fgfr2, Fgfr3, Fgfrl1, Fggy, Fgr, Fign, Fkbp8, Flnb, Fmod, Foxc1, Frem1,
Fst, Fstl1, Fut8, Fuz, G6pc1, Gas1, Gas2l2, Gata3, Gdf11, Gdf5, Gdf6, Glg1, Gli2, Gli3, Glrb, Gm13547, Gm5544, Gna11, Gnai3, Gpc3, Gramd2a, Gsc, Gsk3a, Gt(ROSA)26Sor, Gtf2ird1,
Gulo, Gusb, Gyg1, Hes7, Hgd, Hoxa10, Hoxa2, Hoxa3, Hoxa4, Hoxa5, Hoxa6, Hoxb3, Hoxb8, Hoxb9, Hoxc10, Hoxc4, Hoxc8, Hoxc9, Hoxd1, Hoxd10, Hoxd12, Hoxd13, Hoxd3, Hoxd8, Hoxd9,
Hs2st1, Hspg2, Hyal2, Hydin, Ibsp, Ids, Idua, Ift140, Ift88, Ihh, Il12a, Il6st, Impa1, Intu, Itgb1bp1, Kat14, Kat6b, Kcnn4, Klk11, Klk12, Klk15, Kmt2a, Ky, Lama2, Lasp1,
Lfng, Lmna, Lmnb1, Lmo4, Lmx1b, Lrig1, Lrp6, Lrrk1, Ltbp3, Lyplal1, Map3k4, Mapkapk2, Mbtd1, Mbtps2, Mdfi, Mdga2, Mecom, Med13l, Meox1, Mesp2, Mks1, Mllt3, Mmp14, Mmp2, Mmp9,
Mn1, Msgn1, Msx1, Mybphl, Mycn, Myf5, Myf6, Myo9a, Nabp2, Nacc1, Ncdn, Ndc1, Nell1, Nfix, Nid2, Nkx3-2, Nog, Norad, Noto, Npat, Npr3, Nrarp, Nsun2, Os9, Osr2,
Otud7b, Pals2, Pax1, Pax9, Pbx4, Pcgf2, Pcgf6, Pdgfra, Pds5a, Pdss2, Pdzk1, Pepd, Pfas, Phc1, Phc2, Phex, Pitx1, Pkd1, Pkhd1, Plat, Plxnd1, Pmm2, Polb, Pole3, Pole4,
Pou3f3, Ppp1r42, Ppp5c, Prg4, Prkra, Prrc2b, Prrx1, Psen1, Psip1, Psph, Ptch1, Pth1r, Qrfpr, Rai1, Rala, Rara, Rarb, Rarg, Rgn, Rhobtb3, Rlim, Rln1, Rnf168, Ror2, Rpgrip1l,
Rpl10a, Rpl24, Rpl38, Rps6ka3, Rps7, Rspo2, Rundc1, Runx2, Rxra, Sall3, Satb2, Sbsn, Schip1, Scmh1, Scn3b, Sel1l, Selenon, Sema3a, Setd3, Setd5, Sgpl1, Sh3pxd2a, Sh3pxd2b, Sharpin, Shh,
Shox2, Sik3, Sirt3, Six1, Slc20a2, Slc25a21, Slc25a4, Slc26a2, Slc29a1, Slc35a3, Slx4, Smad3, Smarcad1, Smg9, Smoc1, Socs7, Sox11, Sox2, Sox9, Sp3, Spred1, Spry2, Ssbp2, Ssbp3, Ssr2,
Suco, Sulf2, Sumf1, Syvn1, T, Tacc3, Tapt1, Tbx1, Tbx18, Tbx4, Tbx6, Tcf15, Tcf7l2, Tcof1, Tent5a, Tent5c, Tfpi, Tgfb2, Thra, Thrb, Tiparp, Tmc6, Tmco1, Tmem248, Tmem53,
Tnf, Tnfsf11, Trabd2b, Traf4, Tram2, Trim45, Trp63, Tshz1, Ttc28, Twsg1, Ube2g1, Ube2n, Uncx, Ushbp1, Vangl2, Vegfa, Wac, Wbp11, Wdr37, Wnt5a, Wnt9a, Xbp1, Xndc1, Zap70, Zeb1,
Zfand5, Zfp950, Zic2, Zic3, Zmpste24, Zscan2

Exact source: MP:0002932
